Set: PMC7616986-EMS181817-supplement-Supplemenatry_tables.pdf-77-POU5F1_POU5F1
Species: Homo sapiens
Database: Harmonizome dataset Rummagene Transcription Factor Associations 2026
Study: PMC7616986
Set type: transcription factor
Association: gene-transcription factor associations from automated text-mining of biomedical literature
Measurement: association by text-mining

Genes (31):
- ACAP1 (ArfGAP with coiled-coil, ankyrin repeat and PH domains 1)
- ADAMTS9 (ADAM metallopeptidase with thrombospondin type 1 motif 9)
- ARL6IP5 (ARF like GTPase 6 interacting protein 5)
- BTN2A1 (butyrophilin subfamily 2 member A1)
- CASZ1 (castor zinc finger 1)
- CATSPER1 (cation channel sperm associated 1)
- CDC42SE2 (CDC42 small effector 2)
- CLDND1 (claudin domain containing 1)
- CTH (cystathionine gamma-lyase)
- CYP1A1 (cytochrome P450 family 1 subfamily A member 1)
- ELK4 (ETS transcription factor ELK4)
- ENTPD4 (ectonucleoside triphosphate diphosphohydrolase 4)
- FAM91A1 (family with sequence similarity 91 member A1)
- GALNT6 (polypeptide N-acetylgalactosaminyltransferase 6)
- GNB5 (G protein subunit beta 5)
- GPRIN2 (G protein regulated inducer of neurite outgrowth 2)
- LMNTD2 (lamin tail domain containing 2)
- MICALL1 (MICAL like 1)
- NDP (norrin cystine knot growth factor NDP)
- OSTF1 (osteoclast stimulating factor 1)
- PNRC1 (proline rich nuclear receptor coactivator 1)
- POGZ (pogo transposable element derived with ZNF domain)
- PTP4A1 (protein tyrosine phosphatase 4A1)
- RUNX1 (RUNX family transcription factor 1)
- SIRT2 (sirtuin 2)
- SMAD7 (SMAD family member 7)
- SOS2 (SOS Ras/Rho guanine nucleotide exchange factor 2)
- STAT3 (signal transducer and activator of transcription 3)
- THSD7A (thrombospondin type 1 domain containing 7A)
- TVP23B (trans-golgi network vesicle protein 23 homolog B)
- ZNF587 (zinc finger protein 587)
